Disease: glomangioma
Species: Drosophila melanogaster
Database: Alliance of Genome Resources disease annotations
Description: A benign perivascular tumor that is a morphologic variant of the glomus tumor characterized by the presence of dilated veins, surrounded by small clusters of glomus cells. Glomangiomas are most often present in patients with multiple lesions.
Identifier: DOID:2436
Synonyms: Glomus Tumors, Multiple; Glomus Vagale Tumors; Glomuvenous Malformation; Glomuvenous malformations; GVM; multiple glomangiomas
Parent terms: is a autosomal dominant disease; is a glomus tumor; is a benign perivascular tumor
Evidence codes: IEA electronic annotation

Associated genes (1):
- CG30496 (uncharacterized protein): implicated via orthology, IEA based on GLMN (Hsa)
